ZNF492 (zinc finger protein 492)
Homo sapiens, ChEA3 tissue library, ovary

Content: genes co-expressed with the factor in samples of this tissue

Co-expressed genes (300):
RP11-419C19.3, AC097721.1, RP11-375N9.2, RP11-477L16.2, RPL7P42, RP5-916O11.3, C16orf90, PHOX2B, HSPD1P6, UBE2L5, PAICSP4, SDHCP2, RPS12P28, SP7, HSFY1, ATF4P1, ATF4P2, ADAM5, RP11-325E14.2, RPL23AP52, HMGB4, TULP1, CTC-260E6.12, KRT18P61, RNASE7,
AC107982.4, RP11-178C3.6, ANP32BP3, RP11-367E12.4, ATP5MC2P4, RPL18AP16, PAX1, CAAP1, VDAC1P2, TMED10P1, RP11-428O23.1, P2RY14, ZNF579, THEM5, RP11-603J24.7, ZMYND12, SMPX, RP11-281O15.2, FAM204BP, VIT, RP11-11M20.2, SPATA46, FXNP2, ZNF585A, SIGLEC16,
RP5-1166A24.1, OR2D3, RP11-552F3.12, RP11-1275J23.3, CTD-2179L22.1, ZNF428, ANXA2P2, CPNE9, SGF29, RP13-93L13.2, RPS3P7, ZNF883, RP11-805F19.4, PIK3IP1, CTD-2647E9.1, SRRM1P3, RP11-117N2.2, RP11-9E13.4, ZFP90, OR1AA1P, RP11-747H12.5, RP11-81B10.2, RNF148, ESYT3, RP5-1092L12.2,
SERBP1P3, GTF2IP1, RP11-235P11.1, RP11-403F21.4, ALPK1, IGHV5-78, UHRF2P1, RP11-114H24.4, CTD-2501B8.1, HPGDS, ST13P3, SETBP1, C22orf46P, RGR, RPL6P25, SENP2, IGHV3-42, OR51R1P, RP11-69M1.4, OR1J1, ACTL6B, PCDH12, RP11-159H10.1, RP11-510I6.2, RP11-846F4.6,
GPR63, TEN1-CDK3, SOCS5P4, HNRNPRP1, AP3S2, PCDHB10, BMI1, KRT8P33, CBX3P9, RP11-460G11.2, SH3GL1P2, CTD-2207O23.12, RAB42, ABCB10P3, RP11-12A20.10, NFKBID, LL0XNC01-131B10.2, ITGA10, RP13-130D24.1, CFAP107, INPP5K, RPS3AP35, TMEM106A, RORB, KIF9,
RPL29P33, GPR82, AACS, RP11-462D18.2, TRMT11, RPS2P32, RP11-49I11.2, RP11-438J1.1, RP11-142C4.5, AC110299.5, BCLAF1, AP000687.1, FAM135B, RP11-492I2.1, PCDH11Y, UVRAG, TSLIG3C, SMIM21, OPRK1, CABP7, AC073135.8, CICP6, DCAF16, GAB2, NAPEPLD,
RPL23AP30, LL0XNC01-116E7.1, GP1BB, RPS3AP33, ZNF718, RP11-526D8.11, MED15P9, CTD-2014B16.1, C21orf58, FSTL4, RP11-489M13.1, SPDYA, SHLD1, SYT17, TIPE3, ARL10, KRT8P32, PRSS35, PRRG4, TFDP2, MYH3, CTLA4, RP11-29H23.5, KCNMB2, ATL1,
MSH6, HAUS6P3, RSL24D1P1, TIAL1, RPL23AP82, RP11-195E2.1, RP3-337H4.6, CFAP70, NUP42, MYLKP1, NRBF2P5, IMMP1L, ALDH1L2, PRND, UNC80, TRIM45, SULT1A1, UBOX5, DAQB-331I12.15, SLC15A1, CTC-329H14.1, ODAPH, CYP2T1P, RP11-571F15.2, RP11-484L7.1,
MAML1, RP11-430L17.1, KRT8P2, SQOR, KLHL9, PPIL3, SNX29P2, SYT6, MT1A, SERPINA10, KRT18P24, ZNF239, BTK, ING2, AC016894.1, RP11-57B24.1, RP4-714D9.4, LURAP1, PKP1, IGHV3OR16-15, HMGB2P1, RAP1BP1, EIF4A1P7, NBPF2P, MS4A10,
ZNF273, RUNX1T1, CTD-2270N23.1, IL12RB1, VSIG10L, KLHL23, RP11-15H20.8, RP11-471B18.1, CHGB, AKAP5, PCBP3, DAOA, CD96, PKD2L2, KNTC1, RP11-781E19.1, PSG3, GS1-114I9.3, CACNA1D, CTD-3092A11.3, RP11-154D6.2, GPATCH2L, NAT10, RP11-166B2.1, LA16C-431H6.6,
RP11-1396O13.2, EPM2A, PRDX3P1, PTGR2, RP3-382I10.3, KIF15, ZNF969P, RP4-539M6.19, COG5, GM2A, ZNF415, CSRNP2, FAM90A20, ADAMTS7P1, MTND6P4, HRH4, SLC1A6, RIPPLY3, CYP2A7, SPAAR, SMIM20, RP3-354N19.3, CEACAMP1, CACNG5, THOC6,
RABGAP1, SPATA1, AGGF1P2, AC010150.1, XBP1, SPIB, BAG4, SURF2, RASGRP3, ABC13-47656900H15.1, PCDHGA5, OSTCP2, SH3PXD2A, CLEC5A, CEP76, CD40LG, CCDC39, SKOR2, NUDT9, GALM, AC105339.1, ZP3, RP11-264F23.1, PYROXD2, EMSY
